FOXD1 (forkhead box D1)
Homo sapiens, ChEA3 tissue library, endocrine glands

Content: genes co-expressed with the factor in samples of this tissue

Co-expressed genes (300):
MAGEA3, AC002075.3, FTH1P15, MAGEA2, SMCR8, HIF1A, MEX3B, FEM1C, BAGE2, PAQR3, USP36, ADAM20P3, GABRQ, CALCR, CHD1, TNFSF9, MTND5P26, TMED7-TICAM2, MAGEA2B, CSAG2, DOK5, RAB3B, LRTM3, MAFG, RELT,
RAB8B, RP11-59E19.3, POLR3D, TSC22D2, TRPC4, ZNF878, CBL, ZNF670, CDK5R1, COX6A1P2, MAPK6P3, MID1, RPSAP52, CTD-2540L5.9, RP11-235P11.1, ADCY10, ZNF473, SQSTM1, NAP1L4P1, TOR1B, DYRK3, RP11-18B3.2, ZBTB11, RP5-1049G16.4, KLHL15,
ZNF35, B3GNT5, ULBP2, GPR3, NAA11, ZSWIM6, RP11-78F17.3, TLCD3A, RP11-529H22.1, ADAM21, CBX5P1, GNA13, CLDND1, SIX4, ADORA2B, C9orf153, MAPK6, CTD-2102P23.1, TAF4B, MAGEB2, PYDC2, MTND4P32, LCORL, ADM, TRMT61A,
KLHL26, RNF175, HES4, ANO3, ZNF695, EPHA5, AL022344.2, MAGEC2, NFIL3, GNL2, THAP12P3, SLC19A2, RP11-156P1.2, MARK2P8, TP53TG5, TRIML1, TMEM59L, ZNF805, SOCS4, RCOR1, CELF1, ZBTB43, NCR3LG1, RBM15, DKK1,
CLCF1, NGF, TMPRSS11F, PTGS2, TPBG, RPS2P1, RRAGC, HMGB1P14, RP4-814D15.1, RBM48P1, OSBPL8, MAD2L2, SPTY2D1, ITPRIP, PRDM8, COLEC10, SIRT1, PPP1R15A, RALGAPA1P1, CXCL8, ADNP2, ENTPD7, POTEM, PDHA1P1, CCNT1,
RNF103-CHMP3, NEU1, MIMS1, KLHL21, CTAG2, AC009022.1, HNRNPA1P68, RYBP, TUBB2A, AC009541.1, LAMP2, RPS20P15, UHRF2, TAF9, NUFIP2, EIF3FP1, SLC4A10, TFPI2, CDK2, AC093616.4, CTBP2P8, PWWP2A, ELL, ULBP3, PNP,
ETF1, SMURF1, RASSF8, RP11-30H9.1, ZNF280A, BACH1, FERMT2, RAD17P2, CEP295NL, CD70, ZC3H12A, MTATP6P19, ZNF841, THAP1, NPAT, GJC1, SEC24A, MAGEA6, E2F1, ZSCAN22, RLF, SERTAD2, ZNF844, YOD1, RP11-272L13.4,
PAICSP1, SCML1, PMAIP1, ZNF281, YWHAG, GEM, ASPHD1, ILRUN, CFHR3, IL24, UBTD2, RND3, COQ10BP2, PI4K2A, RPRD1B, ZBTB34, VENTXP3, OR51J1, AOC2, RP3-406C18.2, GPR176, TFAP2E, RLIM, KITLG, UBA6,
SP4, GPC5, HECA, IQCJ-SCHIP1, MEX3D, GAD2, DNTTIP2, CSAG1, GTF2IP6, AC133644.3, TRIML2, RP11-575G13.2, MPP3, PTPRR, DIPK2A, OSER1, ADAM20, GPNMB, AC004980.10, OTUD3, ODC1, NF1P11, MAGEA12, NCOA3, PAGE5,
ZNF600, ABHD5, SLC7A5P2, PAGE2, RPL21P121, DRC2, HDGFL1, RBM27, GCNT7, RP11-447G11.1, NUP58, POFUT2, IL13RA2, ANKRD50, MMP3, NF1P6, KRT18P7, NOC2L, RP11-290L1.4, MCM7, ARL5B, AMD1, FRAT2, ZNF57, RP11-1070B7.2,
ZNF654, CNTNAP4, EPG5, ARHGAP5, LVRN, ZSWIM4, EFNB2, MTCYBP32, ZSCAN20, MYSM1, ERF, ZNF680P1, MCTP1, RPL7AP65, CBLIF, PLSCR2, RP11-1070B7.3, RPL21P133, ATG12, PPM1AP1, KLHL11, SLC39A14, SRFBP1, LRRC8E, ELK1,
FBXO33, CTD-2561J22.2, ZFYVE1, RP11-299H22.3, IFRD1, GOLGA2P11, PCDH10, ZNF887P, RASAL2, PRNP, SRP72P2, EZH2, KPNA4, WDR47, LINC00431, CTD-2083E4.5, FRMD6, ZNF367, YES1, MORC4, SGPP1, CNTNAP1, RBL1, RP11-393I2.2, SUCLA2P2
